# proton transmembrane transport

Organism: Candida parapsilosis CDC317
Source: Gene Ontology annotations
Aspect: biological process
Evidence codes: IEA electronic annotation

The directed movement of a proton across a membrane.

Genes annotated directly: acts upstream of or within, IEA (19):
- ATP1 (F1F0 ATP synthase subunit alpha)
- ATP2 (F1F0 ATP synthase subunit beta)
- atp9 (ATP synthase subunit 9)
- CNH1 (Cnh1p)
- CPAR2_202660 (H(+)-transporting V0 sector ATPase subunit c'')
- CPAR2_212610 (H(+)-transporting V0 sector ATPase subunit e)
- CPAR2_402330 (H(+)-transporting V0 sector ATPase subunit d)
- CUP5 (H(+)-transporting V0 sector ATPase subunit c)
- NHX1 (bifunctional K:H/Na:H antiporter)
- STV1 (Stv1p)
- TFP1 (H(+)-transporting V1 sector ATPase subunit A)
- VMA10 (H(+)-transporting V1 sector ATPase subunit G)
- VMA11 (H(+)-transporting V0 sector ATPase subunit c')
- VMA13 (H(+)-transporting V1 sector ATPase subunit H)
- VMA2 (H(+)-transporting V1 sector ATPase subunit B)
- VMA4 (H(+)-transporting V1 sector ATPase subunit E)
- VMA5 (H(+)-transporting V1 sector ATPase subunit C)
- VMA7 (H(+)-transporting V1 sector ATPase subunit F)
- VPH1 (H(+)-transporting V0 sector ATPase subunit a)

Further genes annotated to more specific terms (1):
- PMA1 (H(+)-exporting P2-type ATPase)

Identifier: GO:1902600
Synonyms: hydrogen ion transmembrane transport; hydrogen transmembrane transport
Parent terms: is a monoatomic cation transmembrane transport
Child terms with annotated genes: proton export across plasma membrane (2)
